# H3K9ac_Fetal Lung

Organism: Homo sapiens
Source: Harmonizome dataset Roadmap Epigenomics Histone Modification Site Profiles
Set type: histone modification site profile
Association: gene-histone modification site profile associations by modification of histone near gene in cell or tissue
Measurement: histone DNA-binding by ChIP-seq

Genes (2822):
PTK2, JAKMIP2, RSPH14, RWDD3, NOL4, SLC67A2, CAAP1, SLC35E2B, FLVCR1-DT, ZDHHC23, H2AC17, NEBL, EHMT1, CCDC170, ZNF724, STARD13, SLC25A42, BLZF1, BRD9, TVP23C, PP12613, MAN1A1, IFT52, BEND6, TGFB3,
SRPRA, TNRC6A, UBE2R2, STMP1, CLBA1, EEF1D, ZNF300P1, CETN3, PCCB, LOC441242, GPATCH4, CLINT1, UNC50, LEPROT, ZDHHC1, BTN3A3, ABI2, LOC645513, PIP4P2, SGIP1, CCDC180, DCTN6, SNORA17A, UQCRQ, ZNF454,
NSL1, ACOT4, TPD52L1, ZSCAN32, APOBEC3B, RADX, C6orf118, TOP2B, VPS4A, KY, MAD2L1, GEMIN8, SPIRE1, LDAH, ARSD, PAIP2, ISY1, NCAPD2, PRDX5, STAT3, KL, SH3TC1, ANKS3, YAF2, DBT,
APOE, LOC652276, PHF19, FANCD2, SAMD9, PVR, NHEJ1, LOC100499484, BLTP3A, MRPL20, RTN4IP1, OSBP2, SIDT1, CFAP263, ANKRD45, ZFP1, ARFRP1, RUNX2, UTP6, UBE2D3, VPS37C, ALKBH4, CCDC83, POLR1C, EFCAB14,
PAQR3, P2RX6, CABCOCO1, TIMM50, FAHD2A, TENT5A, BCAT1, INTS15, RHOT2, C1S, PGM1, PCDHB5, PPIL2, SMARCAL1, HEXB, ABLIM1, COMMD1, PDCD2, RASA1, REEP4, POP1, RPS6KB2, TRAPPC1, MAP3K6, ELAVL4,
SLC19A3, PGAM5, ELP6, UBAP2, ZNF696, CPD, KCNT2, EXD2, DACT3, ANKRD9, C3orf80, PDE3A, DNAJC27, THOC5, USP40, PPAT, ING5, FPGT, PRKD1, RUFY1, HHIP, ICA1, ZNF410, ESRP1, QDPR,
VAMP4, MLX, INPP5B, RBM34, PARP4, GARIN5A, HACD2, REX1BD, LOC644554, ULK4, PRDX4, ZNF528, HOXB7, ADA, NOM1, BRIX1, RAET1K, MIR423, TEC, NCOR1, SLC43A1, TYW3, ZNF331, NUFIP1, TAF6L,
SLC25A53, LOC113230, MIR4434, GFER, VTRNA1-1, PID1, MIR26A1, MCM10, HMCN1, FAM149B1, TALDO1, LOC339803, CNIH4, CCNJL, FANCA, PSMD12, DNA2, MPHOSPH6, SPATA2, NR4A3, ABHD14B, TSR2, BCKDHA, ZNF845, KCP,
MYO5B, GPR176, RPAIN, SPAG5-AS1, VPS9D1, NDUFC2-KCTD14, SLC25A5-AS1, DUSP3, ZNF22-AS1, VWDE, ZCCHC4, ATL3, NRN1, TUT1, LOC100507250, SRSF11, CCN3, FUZ, SCAP, SIRT6, SSBP1, BBS4, TAB1, MTX3, CDC42BPB,
ESS2, OSR2, RHEBL1, CHRNA7, PPARGC1A, MASTL, ILDR2, LRRC8E, AP1M2, GFUS, COL6A2, B3GNT5, LOC100270804, ZNF354A, USP43, SELENOM, TRIM68, FOS, POM121C, KDM4D, ZNF300, ANKRD26, RAB6B, C11orf65, IKBKE,
NDUFA12, SNORD49A, ZNF221, FTSJ1, SNORD88C, OAS2, LMBR1, ARHGAP32, PFDN4, TCEAL4, BOK-AS1, ICA1L, ZMAT3, HIP1, PMPCB, CHM, TIGD5, FBXL18, CARD19, OST4, EGFLAM, ZNF674, LOC283922, LEF1, CDC23,
TLR5, SCARF2, SMDT1, MTOR, ABHD14A, RNU6ATAC, KANK1, PPAN-P2RY11, C1RL, USP13, DYNLT2B, CAPZA1, ZNF263, HECW2, AMMECR1L, TMX2-CTNND1, KIF6, PTGER2, ADAM22, CCDC181, MARCHF3, ROGDI, GTF2H5, FAM221A, SNORD139,
DNM3, NECAP2, LOC728613, TMEM203, RFC1, TOMM20L, LRRN4CL, ASPSCR1, CXCR4, PMS2P1, TSLIG3A, TMPO, TMEM232, IFITM2, MIR3652, NOL10, TRPC1, ADCY8, PPARG, GGCX, LOC100270746, CASQ2, FBXL6, WFDC3, GPAM,
OTUD6B, TLE4, OGDH, TRAP1, VRK2, HERC6, ATG5, TRIM24, GUSB, NPHP3-AS1, TULP3, STARD9, CRELD2, THNSL2, STIL, PNPLA7, RGS4, ABITRAM, HMG20B, NDEL1, LIPT2, MRPL38, AGBL4, IFIT3, IGSF8,
TBC1D25, DECR2, ISCU, ZNF174, MFSD11, ATP13A4, MMGT1, DLC1, UCK1, VRK3, NUDT22, EPG5, CLEC1A, CCDC69, PILRB, MIR3173, AMDHD1, CDC42SE2, H2BC14, SNORD27, SLC26A8, RFWD3, FAAP100, MRPL12, RRBP1,
ZNF337, ESYT3, MZT2B, BLTP3B, ACTN1, PCNX2, TSACC, RMND5A, TMEM256, FBXW7, HAPLN1, AFG3L1P, YARS1, MID2, NPRL3, OTUB2, VEGFA, ICAM1, WDR90, TLR2, MIR3184, GALK2, ZNF487, TSPAN19, ZNF37A,
SEC14L1, CSTF2, SEPTIN7P2, HSD17B4, PRXL2A, ULBP1, GPCPD1, MRPL2, HELZ2, PIERCE1, NUP88, ANAPC11, HENMT1, ZNF420, SLC35B1, TCN2, RGS19, AGTPBP1, ST20, WDR20, IFT70A, MYBBP1A, HSP90B1, PLA2G7, SNX13,
ASCC1, MIR4762, XXYLT1, PTCD3, PRH1-PRR4, PFN4, STK10, CEP41, PGAP6, SGPL1, GNPNAT1, CELF1, LOC554206, FOXO4, RRP7A, LOC100289361, PRR14, PDXDC2P-NPIPB14P, ZSCAN23, TRERF1, TGIF2, ALG12, DCAKD, ABCB8, COPS8,
COPZ1, MYO7A, USB1, NOL3, ATP6V0CP3, ZFP30, CYP2J2, SMPD1, KIF7, DYNC2I2, HIGD2B, KCNJ2, ECT2L, LAMA3, MYBPHL, APOBEC3G, ZFP64, NKX3-1, MIR641, RAD51AP2, PITPNM1, RAVER2, SPMIP4, EPM2A, FLT3LG,
WDR86, TMEM192, ERMAP, SRP54, PACRG, ZNF155, ANXA2R, TIMM17B, GMPR, TARS3, RHOQ, LEPR, PKP3, MIR4470, CHLSN, SORBS1, SUMF2, MRPL16, UBXN7, MTCL2, KLHL2, OAS3, DPYSL3, OSBPL6, OSBPL7,
RBM10, ABCD3, EIF3G, ARAP2, ZNF354C, PKD2L2, ZNF32, DMAC2, C1orf21, SPEN-AS1, SH3BGRL3, MYO5A, ZNF85, CEP162, TRPC4, C3orf52, EIF3I, SNORD45A, SMCO4, XRCC4, SMC6, PRKN, GRIPAP1, AMZ2P1, PYROXD2,
ZIK1, PAICS, ZRSR2, ARMC8, PXN, ACOX3, SLC35D3, NUDT7, E2F5, HLCS, DLG1, LRCH4, GMEB2, CYP11A1, ZNF559-ZNF177, SLC38A10, TRABD2A, DDX49, ALDH1B1, CNP, TRMT44, LACC1, PCOTH, SMIM20, GIMAP2,
NT5C, PDZD7, AK9, HSPA5, NUP85, ZNHIT6, TXLNG, PIAS2, ZBTB37, LOC728323, RITA1, ZNF416, RGP1, PRR13, NT5DC3, THAP6, SPATA33, GPR39, PRPF40A, CWC15, TMX2, DHX40, DOP1A, ARL1, NME1,
TACC3, CD72, MT2A, ERAL1, WDR45, TEDC2, SCYL1, GNG3, HELQ, PSAT1, U2SURP, ZBTB20, MRI1, IMPA1, ZBTB44, TRMU, SRF, SLC1A1, PHF11, GKAP1, ESR2, SNORA44, FOXP2, STARD5, ZNF614,
ATP1A1-AS1, MTRF1, ABCA6, MFSD6, PRPF31, DCUN1D4, LRRC45, CENPK, ENTPD6, HSD11B1L, GLRB, BMS1, EIF4A3, TUFM, ZNF846, PSMC5, NBR1, IRAK1BP1, SERAC1, C19orf73, MIIP, VAMP5, SLC25A29, DTX3L, NSMAF,
ZNF780B, GAS5, DDX46, ZNF844, PDCD5, CNTROB, RAMP1, RBM19, OPHN1, TTC14, AQP4-AS1, KHDC1, TMEM53, ZNF260, DHX8, LOC344967, PJVK, CYB5R4, METTL24, MIR19B1, WDR19, APBA3, YARS2, CDPF1, ZSWIM2,
PATL1, MED18, NIBAN1, MECOM, ZNF142, NKRF, DPY19L2, C1GALT1, FLVCR1, LLGL2, ZNF431, EXOC2, RBIS, EAF1, TAF1A, MYCBP, TIMM10, CYLD, RNF157, SSR4, CTSC, SNX29, PGAP2, SAT2, BOD1L1,
TTC27, RNF40, FKTN, TBCCD1, AHCYL2, MRPL21, SPPL2A, BST2, BABAM2, SLC25A35, ALYREF, EML6, ABT1, CDK20, RUVBL1, ZDBF2, ZFYVE27, H2BC18, CFAP418, PEX13, UQCRC1, ETFRF1, MIR19A, C8orf34, ENTPD5,
MFAP3L, ZNF830, INPPL1, HSD17B10, ZFP69B, MOXD1, CFL1, METTL26, ZNF180, PQBP1, CFAP300, TVP23B, GNB1, ITPRIPL1, INPP5A, ZNF226, GTSE1, NSUN7, SNRPD2, CAMK2D, FBXW9, ARL9, BCAS3, LRRC40, RAD54L,
NUP155, DIPK2A, PGBD2, MCMDC2, ASPH, CANX, VPS26C, XTBD1, MIR3655, ZNF141, CCNL2, RHBDL2, MCAT, MIR4526, TSN, SAV1, CEP57, ZNF462, PCSK7, GALNS, STPG2, IARS1, BMPR2, ZCCHC9, SLC10A7,
TMEM92, ZDHHC14, HSD17B7P2, CEBPZ, ABHD3, LNPEP, RFX5, LOC100506469, ANKHD1, PTDSS1, UBL5, RBM42, RRAGD, ZNF70, GYS1, HROB, PECR, ZNF234, CBX3P2, C2orf76, WBP2, GPR68, WRN, ZNF140, ATP9A,
GPR83, ZFP42, BCO1, COQ10B, ZFP90, ZC3H15, ARID3B, PGM2L1, UBE4B, LOC400927, SLC7A2, SLC27A6, INTS12, ZNF14, RIN1, ZNF12, NOC2L, BACE1, LOC100505715, TOB2, S100A4, NT5M, SUPT20H, CCDC39, TMEM154,
CABYR, TOP2A, AIFM1, SDF2L1, CCDC146, L3MBTL1, NR1H3, MTA3, SNX6, RALYL, SNORD25, PNO1, PCDH7, MIR1539, PTPN23, FGFR1OP2, PPP2R5E, UBE2D4, H2AC16, SNORD21, ACVR2B, PUS10, DIXDC1, NDUFB5, C14orf39,
NOL9, SFXN3, ENOX1, SLC26A2, USE1, MIRLET7I, SRP68, GPAT4, UBL7, WASF2, SLC35F5, CCDC88A, WDHD1, ITPKA, CATSPER1, TMEM126A, DENND5A, RNF4, LOC100287015, TNFSF12, ARMH4, COL24A1, CCRL2, ILDR1, LRRC1,
ACBD5, DZIP1L, NDUFC2, ZNF83, PDCD10, ORC4, SLC12A9, PIGY, ZNF177, MIR20A, SUPT3H, DHTKD1, MBLAC1, LGALS1, CECR3, AXL, ACTB, NGDN, INPP4B, MIR125B1, RALGPS2, ZNF774, SEC24C, GRPEL1, PLA2G4F,
C10orf88, DOK1, MECR, CFAP100, SLF2, PABIR3, TONSL, TUBD1, ESCO1, SIDT2, NME7, VPS26A, DXO, EXOC5, ATXN1L, MTMR14, BCDIN3D, LIMK1, CSRNP2, ARHGAP26, ZNF470, CWC22, MVB12B, CARM1, ERP29,
ZNF703, UQCC2, STK11, RBM24, CBY1, HSPA14, SNORD4A, MDK, AHI1-DT, STAG3L4, FNBP1, GADD45G, SERPINI1, ABCB7, ZNF502, SLX4, C5orf52, AP5S1, TMEM230, KIF24, APBB3, MAP3K5, MBD6, SLC7A6, AP1S3,
TMEM144, DCAF13, ZNF10, SLC18B1, TRAF2, MAX, N4BP2L1, DAW1, FAM220A, COPS7A, FOLH1, PAN2, ZNF615, ABRACL, OSBPL5, DNAJC28, MAPT, DNAJC10, QRSL1, GINS3, VPS45, ZNF280C, SAP30, GBE1, HAUS6,
PRORSD1P, ZC3H8, PDHA1, ZC4H2, CLN6, HELZ, LINC00479, DHDDS, NT5C3A, CRYAB, CARMIL3, CCDC57, FANCM, GPR63, FAM47E-STBD1, PXK, MIR4767, U2AF1, CTSL, PDE7B, CWF19L1, LRRC23, H2AC8, TMEM214, RELB,
MCF2L, GTF3C6, FYRD1, ZNF551, ZNF597, ZNF286B, FAM162A, LOC100288846, GPRASP1, DCDC1, C7orf25, SDHAP2, GRAMD1C, UQCR11, OXR1, FERMT2, VMA12, PICK1, RAB3IP, PLXNA3, NDUFAB1, LRRC8A, SHPK, PRKRA, AP5M1,
FDXR, HBP1, POU6F1, SNU13, AKTIP, ZNF662, ZNF524, RBAK, EEF2, LHFPL1, MRRF, DCAF10, SLC16A4, ARID5B, EXTL2, ZFP62, SKIC3, CNR2, FOLR1, PRTG, MLKL, STRN, ZNF484, FIG4, ZNF398,
HIBADH, BBS7, QPCTL, LYVE1, MED12L, ZNF585A, AGPAT5, ZNF114, OPA3, UBXN2A, PON2, ESPL1, PA2G4, N4BP2, C18orf32, ADGRA3, ZNF112, CMAHP, CDV3, LOC100630923, LOC100129361, SPATA24, C1R, DHPS, GNPTAB,
EIF2B1, RUFY4, CCDC25, STX4, SUOX, IFT54, SNHG20, KIAA0408, FBXW2, ATP1A2, APBA1, DPM3, SLC8B1, AP1S2, CHPF, EEF1E1, KIAA0586, MPI, PLXDC2, METTL25, ITGB1BP1, EPB41L4A, ARHGEF37, DPYD, TANC1,
GUCY1A1, ZNF285, XRCC2, HSPB6, MACROD1, NUP133, IRAK3, LRRC52, RBKS, DLEU1, ZNF230, GTF2H3, GFRA3, SNORD52, RSRP1, PLOD1, PDLIM3, LINC00652, LOC646762, ICE2, MPV17L2, AUH, RSF1, EPHA3, GCLC,
CC2D2B, GPX8, BBS9, STRA6, ZNF350, CARD16, SEMA4F, RAD51D, KLF8, SNORA71E, ARL2BP, POM121, ZNF813, LOC389705, FAM50B, LSR, MIR320A, DNAJC3, CBFA2T2, CASQ1, BCS1L, ANKHD1-EIF4EBP3, TXNIP, SETBP1, RSRC2,
ING4, HDAC6, MOCOS, BRWD1-AS1, APOA1, TBC1D13, CAPN10, LOC148413, GCC2, SHOC2, SIAH1, COL4A6, PRMT5, NEK3, NOP14-AS1, RNGTT, ALKBH3, TUG1, MEAK7, RPL10, TSPAN18, CHST14, MANEA, LARS2, IFIT1,
DOCK9, QRFPR, NDUFAF7, HPN, SLC10A3, POLDIP2, LOXL4, IMPA2, FHIP2B, R3HCC1, CPTP, FGFR4, QTRT1, DNAH14, ENTPD7, CHCT1, ZSWIM1, AGO2, PDLIM1, BCRP2, ZNF577, PRKACB, SNORD50B, SENP3-EIF4A1, THRB,
FAM241A, PPDPF, AGAP11, HINFP, TMX4, DNAH9, MAGEH1, IK, MSH2, XAB2, CKAP2L, ACOT9, MRPL45, GPC6, ZNF780A, STOX1, RNF111, ZNF26, SLC38A9, ZNF701, KDM7A, DIAPH3, PNPT1, PARS2, DPY19L3,
IDH3A, PAF1, HPS5, DENND6B, HECTD1, YIPF3, TM4SF1, ODAD4, SLC25A24, MGAT2, SLITRK5, HSD17B14, ACAA2, FST, NIPAL1, MYLK-AS1, MIER1, LZIC, POLR2J4, ATAD3B, SAMD12, CCDC191, ZNF823, CNNM2, ARHGAP11A,
USF3, PTGR2, NCLN, MAP3K4, CDKN2AIP, POLR3F, RSBN1L, BBOF1, SNORA9, COPE, LINC01465, EFNB3, TSC2, FAM86EP, ISY1-RAB43, PRXL2C, MSANTD1, CAPS2, DUT, HLTF, MORN2, CDC42BPG, CD46, NCAPH2, ZNF562,
ATG14, ACOT7, UBE2F-SCLY, HOXD1, KNTC1, TMEM79, MIR330, EMD, L2HGDH, THBS3, TCEAL3, DYNC1LI1, RFNG, FBXO43, DECR1, TACO1, ZNF883, ZFP69, GPN1, NDUFA6, PATJ, PFKP, KCNC3, SDR42E1, DYNLRB2,
GUCY1B1, MTURN, PPFIBP1, ZNF460, TM9SF1, PKNOX1, BMP5, IL15RA, ESYT2, GPALPP1, TLR1, BTC, MTERF4, SLIRP, RNF146, EEF1AKMT3, RIDA, LOC283856, ZNF639, SLC16A1, PCBP1, LOC391322, DNAAF2, OAZ3, COL1A2,
QARS, WDFY3, NMT2, PSME1, E2F8, MTERF3, RTL5, SMAP2, VPS35L, PRR25, CA3, ACACA, SH3GL3, SHROOM4, CPXM1, SLC25A19, MTMR8, AVEN, ZNF544, ANKRD37, KRABD3, PGAM1, XPO6, EIF2B3, KRTAP10-6,
STRN3, HIRIP3, LINC00235, TBCC, CEP72, UBAP1, SYNE4, TSPAN11, URM1, CNKSR2, ABHD14A-ACY1, HNRNPLL, EBP, PHKG2, CLMN, SH3GL2, STAM, TYSND1, UBE2F, PEPD, KIF20B, COQ7, EMC3, TUBB6, UXT,
DBP, PPIL6, EMC10, LMTK1, TMEM234, PSTPIP1, SRPX, TANK, FUT1, ZFTA, RPS6KB1, DCAF4, IGFALS, ARFGEF3, TMEM40, ME1, TRIM61, PUDP, ZBED6, PCNX1, RSU1, CCDC122, POLM, RBM18, SYNC,
FERMT3, MRPL11, WNK3, B4GALT6, TRIP11, GUSBP1, GEN1, AOX1, LOC100130987, OSGEPL1, PVALEF, GPATCH3, GPS2, DGCR6L, YDJC, BANK1, TAGLN, LINC00092, TATDN3, COMMD4, DPY19L2P4, IFT20, TMEM8B, DOCK10, ZCCHC8,
NDUFAF3, KREMEN1, LINC00482, TXN2, SLC36A4, ORC3, TTC8, DBNDD2, DAPK2, TJP2, GTF3C2, RASSF8, TRIQK, DRC2, GLDC, ABCA5, GTSE1-DT, C2CD3, ART5, MRPL55, HIPK1, CIMAP3, DNAAF10, TSPAN2, BATF2,
DDX54, ARHGEF10, DNAL4, RNF2, ZDHHC15, DUSP6, ATG4D, TSG101, SNRPE, MTFR2, MIEF1, IGHMBP2, SLC7A3, SEC22C, ITGB5, RAPGEF3, STK24, FRMD4B, USP34, SCN9A, LYRM2, VMP1, LRRIQ1, TAC4, ATAD3A,
LYST, ARAP3, GPAT3, MOB1B, UQCC6, PCTP, EXO5, TOR4A, CNTN4, PLEKHM1P1, ATP9B, NET1, ACSL4, RCN1, FYCO1, FDX2, GRHL3, TTPAL, PARD6A, SCD, HSD17B11, TMC2, NFKBIB, VPS72, YIPF4,
RNF216, GATB, ARHGAP40, DEMA1, PALM2AKAP2, MIR4734, SLC35E1, LRP11, ERCC8, RHPN1-AS1, UEVLD, VPS28, TP53INP2, SNORA81, ZNF613, SLC35A2, ZNF486, XPO4, MIR4754, ME2, PRPF40B, MECP2, POLE4, FLOT2, TTPA,
H2BC8, RAB3GAP2, NTAQ1, ZNF671, STT3B, RETREG1, SVBP, UBE2Q2P1, EIF2S3, RNF149, RNF135, KIAA1614, ZNF428, MTIF2, BLOC1S5, CDNF, PSEN2, THEM4, LOC100289561, TRIAP1, MRPL24, TASOR2, RPS5, ATPAF1, NALF1,
GORAB, GOSR1, CLASP1, MIR5047, GSTCD, RRN3, FN3K, ZNF334, ZNG1B, ZNRF2P1, LRRC8C-DT, SPG7, ITGA2, DYDC1, DUSP1, ANKRD36, PSMB2, RNF19B, LOC285074, CLN5, SLC2A12, TMEM65, C19orf25, WDR77, DHDH,
NDUFAF2, RHPN1, ZNF225, MED19, IWS1, BCAP31, MTF1, AP1M1, RNLS, H3C11, CDKL2, LDAF1, MRPL58, MAGI2, PCOLCE2, ZFYVE9, PRPS1, CCNT2, LOC339807, ASB8, NOLC1, SPHK1, WDR24, CCDC22, SLC25A12,
ZNF367, SNCG, ATG16L2, SLC25A17, KIF18A, KCNH1, SMG5, TLK2, SSR1, SNRPG, CLCN2, MAP1A, EFCAB11, DNAAF9, DPY30, GLIPR1L2, UQCC1, ADGRL4, HAUS4, GLYATL1, DGLUCY, TMEM44, SCLY, CRK, MICU2,
MTRFR, SERPINB1, KCTD9, NIN, TMEM143, LRIF1, COPB1, TRAPPC2L, LOC100288069, TAF7, ELP5, ANKRD36B, TAF9, RNF180, IP6K1, SLC17A5, RNF152, FNDC4, PIPOX, WDR82, HGS, B3GALNT1, TVP23C-CDRT4, CTTN, NUP188,
NOC3L, FBXO22, UBE2W, ARMC9, TIMM44, LYRM9, RETREG2, RCOR3, TTF2, MIOS, SUV39H1, GNRHR2, PPAN, FAM20A, NTHL1, SPAG5, C4orf46, GPR137C, CXorf58, ST3GAL3, B3GALNT2, MSL1, SDK1, ZFPM2, CPAP,
SSU72, CACNA1D, COX19, PDK3, TAF9B, ARB2A, FAM229B, SLC25A48, LOC100506178, RAD51, ADH5, EXPH5, SLFN12L, SYTL1, CCDC13, COPS5, GDPD5, GPM6B, AREL1, LOC728819, HLX, ST3GAL6, DPP8, STRADA, ZNF418,
SESTD1, SWAP70, NMRAL1, MIR4529, MAGED1, EID3, PSMB1, NSMF, HSDL2, ENPP5, CCDC167, TSSK3, LZTR1, BMAL1, PLEKHA7, WASHC2C, NEDD4, NHSL1-AS1, GPR19, TFDP2, TMEM147, POLK, SLC2A13, METTL1, MYH10,
ARMC3, RECQL5, MATCAP1, TGFBR1, METTL9, HDAC8, ODF2L, IFIH1, SNRNP48, LRRK2, MIR3193, TNFRSF14, PRKAA1, EIF3K, CCDC61, HEXIM2, APOO, MARVELD1, ST6GALNAC3, VCPIP1, ATP8B1, PSMD2, ST20-MTHFS, TAMALIN, USP19,
ACOX2, NOVA1, GALNT2, TYW2, ZNF284, ZNF432, ZNF223, NIPBL, ABHD18, EMG1, ZNF540, DEDD2, DENR, ASB13, ACTR3B, CD24, ALG14, CYP2U1, RHBDF1, CLTCL1, ZNF836, ZFAND4, GPR21, RAVER1, ZNF18,
UGDH, C1GALT1C1, PSMD4, SERHL2, FLYWCH2, MPC1, PFDN1, ATG10, COA5, DTWD1, GALE, ABCD1, YIPF1, TMEM116, MRPL57, POPDC1, TMLHE, ZNF611, PCGF1, LOC100129518, MIS12, ASAP1, MRPS26, ZNF276, ZNF546,
CHMP3, FCF1, GADD45GIP1, IFT70B, TPD52L2, B3GLCT, TYW1B, SLC29A3, LOC389765, ERCC6L, LOC100133091, ARMCX3, PAG1, ZNF215, CCNE2, AHCTF1, METTL15, SNORD100, SSNA1, FAHD2B, EIF3J, SPTAN1, TICAM1, NRCAM, NIPA2,
ZNF808, HOMER1, LRWD1, NHERF2, HYDIN, NEK5, DCLRE1B, ZNF160, NF1, MSH3, WWC3, HYI, TBC1D8B, SGTA, RASGEF1B, CNTN1, PGM2, DHX30, ARSK, DYNLT3, UPF3B, C5orf34, RPL22, HNRNPDL, EEF1B2,
CHMP1A, GALNT11, DUSP10, DEGS1, C2orf15, NCKIPSD, TNFAIP1, PTN, DENND4A, FMN1, ZMYM5, HMGCLL1, NAALAD2, ZNF816, FMNL3, FAM110A, CISD3, ATF4, OCIAD2, LOC100379224, TCF25, UBR3, TRPT1, POLRMT, RABEP2,
PRKAG2, ENPP4, ELP1, ANKMY2, RBM15B, ACOXL, DMWD, ASH1L, RBM12B-AS1, FPGS, H3C6, SLC9A3-OT1, CENPBD1P, NDUFB11, GOLPH3L, HSP90AA1, FGF10, AGO3, DONSON, TAX1BP1, PIP5K1A, HILPDA, COMMD3-BMI1, NPAS2, CC2D1B,
IDS, CISD2, PLEKHF1, PREP, DGCR6, PTGR1, ACTR2, AP3M1, FGGY, ZNF578, TPST1, TMC7, TPMT, NCK1, TMEM94, COMMD8, SELENON, FHIP1A, SNORA6, CYFIP1, PCED1A, MIR4519, ZFC3H1, PRXL2B, C1QTNF6,
CCDC88B, SLFN11, ZNF772, OLFML2A, MOSPD1, GAS2L3, UTP20, SSR2, AK7, BFAR, MIR636, ZNF816-ZNF321P, ZNF232, NDUFV1, PDCL3, MTHFS, RIPOR2, C7, ARL6IP6, ERLIN2, RPUSD1, STARD4, SLC25A32, NPNT, SPATA4,
ARNT2, SAMD14, DHRS7B, DNAJC27-AS1, ERCC6, C5orf22, OSGIN1, DNAI7, ECD, DYNLT5, ATP2A2, PIGA, CRAMP1, SOCS1, KLHL25, GATC, DROSHA, ZNF675, METTL23, PLS1, ADGB, RANBP2, ADIPOR2, ANXA3, LAMTOR2,
MED6, SLC16A5, PEX11B, DYDC2, RBM38, ZFYVE1, TNFSF12-TNFSF13, R3HDM1, CABIN1, RPPH1, DHFR, ZNF442, ZNF426, GPR108, FPGT-TNNI3K, REEP6, NME5, MIR4442, PBLD, DDX6, NKAIN2, RBM11, ANO5, GPS1, TIMM17A,
TXNRD1, UBASH3B, NDUFA2, NCR3LG1, L3MBTL2, AS3MT, SLC37A2, EIF5B, CBL, CCT6A2P, CCDC43, PON3, TMEM256-PLSCR3, PNRC2, KCTD5, PRR16, TRRAP, AKAP8L, SEC61A2, KBTBD4, SRFBP1, RAD1, CFAP43, PSMC2, HDAC11,
RABIF, LOC100130950, ZNF763, CD99P1, H2BC5, STXBP4, SNORD49B, MDM2, GATM, ZNF653, TFPT, EFR3B, NDFIP1, LRRC8C, VMAC, KLHL26, LOC647323, NDUFA3, MCFD2, TUBB2A, C19orf12, SLC27A5, ZNF781, ABL1, ZNF622,
SCYL3, ANKS1B, TARBP1, WDR45B, SELENOK, CIMAP1C, MALSU1, LRRIQ3, ASB9, LRP12, CILP, PCLO, ZNF473, BMAL2, USP4, SAPCD2, RAB22A, PDGFD, WNK1, NAP1L3, LOC644145, AKAP1, DCLK1, RINT1, ZNRF2P2,
CIBAR1-DT, TPGS1, COX5B, BAD, ZNF510, RPA2, APOBR, PKN1, NDOR1, GNPDA1, SNORD26, ERMP1, GDF5, TRIM38, TAF1, LNPK, ZNF274, SEPSECS, AKAP7, TNK2, SNORD50A, ABTB2, ZSWIM6, COL5A1, RBBP7,
ATP6V0A1, ANAPC1, SDHAF1, CDC14B, ADD1, TIMM9, RNF141, ZNF436, RAB11B, METTL6, CHAMP1, SLC52A2, IQGAP2, INTS13, SVEP1, SLC7A11, LOC100507501, SERINC3, AHI1, RFXANK, PODXL, ZNF572, ZNF132, FAM111B, CIBAR1,
SETDB1, HSPA4, TWF1, EBPL, LTBP1, ALKBH1, BLOC1S5-TXNDC5, TMEM120A, ZNF606, NTN4, MRPL10, UBLCP1, ZNF876P, PPP1R3F, TRAPPC11, B9D1, LINC01558, SLC35F2, DKC1, SYCE3, EPHA5, ANKRD29, SPOCK3, DHRS1, NIPSNAP1,
GFRA1, SCARNA17, BIRC6, NEIL2, LOC643733, AZIN1, CPLANE2, LOC728392, AARSD1, ZRANB3, DIP2A, TBCK, DYNC1LI2, IL20RA, TMEM243, CSRP2, MIR3178, GRWD1, RNF31, FRAS1, TTC28, STT3A, SNORA17B, LOC643923, ZNF257,
CEP131, RNF169, TSPAN31, SLC2A3, UQCRH, MEX3B, CNPY4, ZNF717, ALG8, HASPIN, COL25A1, C1orf53, MTHFD2L, SELENOI, KLHL4, TRAIP, KDM5B, PDK4, FAM168A, CCNG1, RPL39L, TBKBP1, NOTCH1, TCAIM, ZNF81,
HTR1E, C5orf15, CLASP2, CTNNA3, DHODH, ZNF134, TMCC3, TTC23L, LAMTOR4, CLYBL, HCCS, KATNBL1, CDH6, KAT14, PLAU, LOC220729, CTNS, MATN2, IL5RA, LRFN3, RILPL2, SLC25A20, SLC25A34, ZNF468, CA13,
TPRG1L, CCDC141, ALG6, BNC2, EEF2K, RARS2, CBX3, ANKEF1, PCNX4, RFK, ANAPC10, PMS2P4, LY6S-AS1, EOLA2, SPC25, AARS1, INPP5D, NT5C3B, SPINDOC, TAFA2, MFAP4, MIR30A, PABPC1, TBC1D10C, NUSAP1,
PPWD1, TMEM167A, ACER2, IQGAP3, SAP30BP, SWI5, ZNF189, EDEM3, GRAMD1A, CEP350, SUCLG1, PRKCQ, ATOSB, ZNF214, INTS5, ETFDH, DHX38, NLGN1, DMAC2L, CTSA, CMTM8, ZNF302, LPP, THAP7-AS1, TNKS,
CNPY2, PEMT, ALG9, MRPL4, PIGB, DNAJC24, IL12B, CPSF3, NACC1, NPL, PHPT1, POLR1A, VWA3B, TEKT3, ST6GAL2, ZNF585B, LOC100288974, PORCN, TOP6BL, FAM76B, NOL11, C3orf38, KIF27, IRAG1-AS1, OS9,
MRNIP, L1TD1, ZNF143, MTREX, SMIM29, COG1, QSOX1, YJU2, LRRC56, PET100, FGF14-IT1, B3GNT9, PTPRM, FRMD5, MRPS18A, SARS2, CYBC1, ENSA, CLIP4, CLEC16A, COL13A1, SMCHD1, TMEM198, ZNF677, MAP3K13,
IL7, TRPM4, DNTTIP1, METTL2A, WDR18, RAB40B, BBIP1, FAM124B, FOXRED1, TNFRSF11B, TROAP, SMYD4, MBOAT1, PDP1, ZNF45, ATF6B, FLJ42393, PPP1R1B, ZNF229, UBE2M, LRP3, ARHGEF28, YIPF6, ASAH2B, CTNNBL1,
GPHA2, CEP152, VPS16, PLEKHG6, FAM86C2P, TUBA1B, AP4B1, KAAG1, ZNF441, YME1L1, LMO3, CACNA2D1, CCT6B, ZNF473CR, URGCP, NDUFS1, LOC100131655, FBF1, CDK19, CLDN19, ZDHHC16, PCIF1, FAM151B, SNORA10, LOC100287036,
SLC4A4, TNFRSF10B, SGF29, KRABD4, QTRT2, FERRY3, RBAK-RBAKDN, MIR148A, RALA, SLC30A5, MRPL28, MRPS18C, RSPH4A, PRRC1, NUP160, ARMH1, CWC25, SPC24, SREK1, SLC9A7P1, ZNF529, EXOC6B, PPME1, PRKAA2, ULBP3,
H2AC14, ARMCX1, ZNF565, LOC100134868, LPGAT1, DMTF1, MIR4251, PTPDC1, SDHAP1, DZANK1, MPV17L, DOLK, KMT2C, MAGEL2, MBOAT2, ZNF488, SENP3, COMMD9, PTRH2, PGAP1, TTLL9, ZNF75A, HEMK1, GPRC5A, WDR17,
ARFGEF2, ACBD4, SNORD61, HSPE1, TMEM169, ADORA1, USP48, PLPPR4, LINC02381, NIF3L1, EFCAB12, ZNF527, TMEM120B, ENTR1, C6orf62, KATNA1, CDK8, AXDND1, ARHGEF10L, DHRS13, SMIM14, ERAP2, IGBP1, S100A2, WASHC3,
ACTR10, PIP5K1B, ZNF616, GPSM1, CHMP4C, AKR1B1, HECTD4, COX16, ZNF574, PKIA, RARRES1, ZNF250, PXYLP1, AUNIP, ZFP3, SWSAP1, SLC25A5, LOC439994, STX11, ARL16, CORO1A, SH3RF3, ZNF283, TRIM21, SLC25A4,
RPL36AL, PPHLN1, CERCAM, TMEM45A, ZNF48, GIPC2, OXGR1, GBA2, NANP, SDHAP3, CNOT9, MYLK, HORMAD2, LOC100288842, ROBO4, FMC1, VPS33A, SLC16A6, FAXC, APRT, PCNP, CXCL17, COX7A2, KIF3B, DEUP1,
LIAS, HMGA1, THAP2, CIT, DBF4B, ZNF212, MCPH1, CBR4, LOC155060, SLC41A1, CATIP, PLD1, ARPC3, TFIP11, PLEKHM3, THOC1, FAM168B, H2AC20, DPY19L2P2, MEF2A, SIK2, WHAMMP3, GARRE1, SSTR3, TMCO1,
OSTM1, ARRDC1, TMEM161A, CKAP5, CCDC138, DKFZP434A062, SPAG17, LRGUK, SACK1H, PPARA, FLJ33534, COX11, TBC1D1, CAPN15, C4orf36, ZNF835, SUFU, ZNF804A, LINC00612, STRA13, MFSD8, ZDHHC24, RAB30, MIR4479, CCDC134,
MYC, YPEL1, HACD1, MAN2A2, ACVR1C, IL13RA1, SNCAIP, RIPK3, MARCHF6, L3MBTL4, OXLD1, MIR4784, CD99L2, ABCC3, HSPA12B, FAM3A, MIR4707, LPIN1, PLA2G4A, PLAAT5, MACROD2, USP51, ZNF702P, FAM86C1P, PSEN1,
PTGER4, SLC25A43, RIBC2, ARHGAP12, RUNDC1, CCDC59, GPRC5C, TMCC2, DNAJB11, SLC24A3, STAU2, CXCL2, INTS11, P4HB, CENPC, HSPE1-MOB4, BLOC1S2, RABGAP1L, MAP3K10, H2BC10, MAPKAPK5, WDR76, SERBP1, DNM3OS, TACR3,
LRRC2, EXOSC10, CIZ1, TWSG1, CASK, ACBD6, ZSCAN21, ADGRV1, ECH1, ELAC1, PHKA2, ZNF256, ABCG2, NCOA7, PAPOLG, APOOL, PTPRD, ZNF579, POLR3D, NHSL3, ZNF414, EIF4ENIF1, ITGB8, FKBP8, WDR13,
COMMD3, ELOB, SHFL, DPM1, ZBED3, POMZP3, EML5, TESK1, KIAA0319, S100P, CDK5RAP2, PRLR, ZNF800, PNPLA4, TMEM35B, CD320, DCTPP1, DUSP15, SIL1, POLD3, NDUFS3, CXADR, LRRC61, MIR4664, BTN3A2,
TUBG1, SAC3D1, ATP5MC1, TSPEAR, ADPGK, EFHC2, RPS21, SPIN3, ZNF815P, AUP1, ZNF793, ZNF28, COL4A5, FAM227B, GPR150, DUSP12, NUP54, HDLBP, LRRC58, FBXL19-AS1, SNORA61, FHIT, ARFGAP2, DOC2GP, RAD51AP1,
RPS6KA4, EXOSC9, ITPR2, ZNF317, ZNF512, ZNF594, LRP2, ZFP28, SOCS4, PMAIP1, COX15, NME1-NME2, BST1, IFT56, CRYZ, CTTNBP2NL, CAP1, CLIP1, DHX57, ZNF492, MIR1248, DSCR9, HSPA6, SHKBP1, APOM,
ZNF286A, NAA60, HDAC1, TMEM14C, CYCS, TSPYL5, RETREG3, H2BC21, RRP15, GLRX5, NMNAT1, CIDECP1, PFKFB2, EHD2, LOC100128531, LINC02897, PES1, ZNF573, FAM185A, RIGI, PPIC, SMIM13, SOS2, POP4, TNFSF8,
CGGBP1, ZNF324B, TIMM29, SLC12A8, MIR4733, CACYBP, MIR152, GNAQ, TP53, TASP1, ADK, SPIN2B, CEP126, MIR92A1, WIPF2, DNAI3, TYMSOS, H2BC17, USP30, BMS1P4, ZNF343, FBXO24, GK, NSRP1, ZNF501,
COPS2, SNORA71D, CPA1, LOC646999, SEPTIN7P9, ANXA7, GIPC1, SPNS1, R3HDM4, KGD4, SYT17, DOLPP1, BRK1, MYCNOS, TCTN1, MIR4708, MAP1S, TCEANC, TXK, TXNDC16, NRSN2, ARID2, EEFSEC, ARAF, MT1E,
HS1BP3, RTCB, TIGD7, TMC4, SDHAF4, MBNL2, CXCL1, SMARCA1, WDR43, TTLL1, PAM, NCALD, NMI, TAF12, RHOBTB1, CNIH1, SLC49A3, ST7-AS1, ZNF592, CLIP3, SLC35A4, ITIH5, TOR3A, EEF1E1-BLOC1S5, THAP7,
ZNF853, MIR425, RCHY1, DHRS11, SRSF12, ZNF425, ACAT2, SLMAP, TMEM204, CHTF18, RNF214, ZNF341, DIPK1A, RWDD4, B2M, NLRP14, KYAT1, CHFR, ST7L, GRID2, KPNA1, TRIM44, KBTBD7, LAPTM5, GET4,
SLC33A2, G0S2, ZNF513, ZBTB21, MRPS14, EIF6, DBI, NGLY1, SMO, RANBP10, CIMIP2B, ISG15, SLC39A8, TRAM1L1, TMEM267, D2HGDH, ERG, TSLIG3C, C11orf91, SERF2, ZCRB1, GAREM1
